negative regulation of mitotic metaphase/anaphase transition
Macaca mulatta, Gene Ontology annotations

Any process that stops, prevents, or reduces the frequency, rate or extent of the cell cycle process in which a cell progresses from metaphase to anaphase during mitosis, triggered by the activation of the anaphase promoting complex by Cdc20/Sleepy homolog which results in the degradation of Securin.

Identifier: GO:0045841
Synonyms: down regulation of mitotic metaphase/anaphase transition; down-regulation of mitotic metaphase/anaphase transition; downregulation of mitotic metaphase/anaphase transition
Parent terms: is a regulation of mitotic metaphase/anaphase transition; is a negative regulation of mitotic nuclear division; is a negative regulation of mitotic cell cycle phase transition; is a negative regulation of metaphase/anaphase transition of cell cycle; is a negative regulation of mitotic sister chromatid separation
Regulates: negatively regulates metaphase/anaphase transition of mitotic cell cycle
Child terms with annotated genes: mitotic spindle assembly checkpoint signaling (20)
Aspect: biological process
Evidence codes: IBA biological aspect of ancestor; IEA electronic annotation

Genes annotated directly (3):
- RAD21 (RAD21 cohesin complex component): involved in, IEA
- FBXO5 (F-box protein 5): involved in, IBA; IEA
- USP44 (ubiquitin specific peptidase 44): involved in, IEA

Further genes annotated to more specific terms (20):
A0A1D5QZV0, ATM, BUB1, BUB1B, BUB3, HASPIN, IK, KNTC1, MAD1L1, MAD2L1, PLK1, SPDL1, TEX14, TPR, TRIP13, TTK, ZNF207, ZW10, ZWILCH, ZWINT
